Gene set: MP_TOMACULA
Species: Mus musculus
Database: MSigDB 2026.2.Mm, Mammalian Phenotype Ontology
Description: focal myelin swellings due to redundant folding of myelin sheaths; often sausage-shaped and excessively folded
Exact source: MP:0012674

Members (5):
Dhtkd1 Cnp Septin8 Plp1 Mag
